GO term: modification of synaptic structure, modulating synaptic transmission
Species: Rattus norvegicus
Database: Gene Ontology annotations
Description: Any process that modulates synaptic transmission via modification of the structure of the synapse.
Identifier: GO:0099564
Parent terms: is a modification of synaptic structure
Regulates: regulates chemical synaptic transmission
Aspect: biological process
Evidence codes: EXP inferred from experiment; IDA direct assay

Genes annotated directly (1):
- Mmp9 (matrix metallopeptidase 9): involved in, EXP (occurs in Schaffer collateral - CA1 synapse) PMID:19047646; IDA (occurs in Schaffer collateral - CA1 synapse) PMID:19047646
